Disease: Liver Failure
Species: Homo sapiens
Database: Rat Genome Database disease ontology annotations
Description: Severe inability of the LIVER to perform its normal metabolic functions, as evidenced by severe JAUNDICE and abnormal serum levels of AMMONIA; BILIRUBIN; ALKALINE PHOSPHATASE; ASPARTATE AMINOTRANSFERASE; LACTATE DEHYDROGENASES; and albumin/globulin ratio. (Blakiston's Gould Medical Dictionary, 4th ed)
Identifier: DOID:9007874
Synonyms: Hepatic Failure
Parent terms: is a Hepatic Insufficiency
Child terms with annotated genes: hepatic encephalopathy (34); Acute Liver Failure (107); End Stage Liver Disease (10)
Evidence codes: EXP inferred from experiment; IAGP association of genotype and phenotype; IEP expression pattern; ISO sequence orthology

Genes annotated directly (35):
- GNB1 (G protein subunit beta 1): IAGP from ClinVar PMID:25485910
- ABCB11 (ATP binding cassette subfamily B member 11): IAGP from ClinVar PMID:18395098; IAGP from ClinVar PMID:25741868
- AARS1 (alanyl-tRNA synthetase 1): IAGP from ClinVar PMID:25741868
- F2 (coagulation factor II, thrombin): EXP from CTD PMID:18618250 | severity, IEP PMID:7615203
- RPS10 (ribosomal protein S10): ISO PMID:501300
- CPS1 (carbamoyl-phosphate synthase 1): ISO PMID:11779202; ISO PMID:8836904
- GYS2 (glycogen synthase 2): IAGP from ClinVar PMID:16199547
- FAH (fumarylacetoacetate hydrolase): ISO PMID:27510266
- ALMS1 (ALMS1 centrosome and basal body associated protein): IAGP from ClinVar PMID:25741868
- ATG7 (autophagy related 7): EXP from CTD PMID:26483381
- GALT (galactose-1-phosphate uridylyltransferase): IAGP from ClinVar PMID:10070616
- VEGFA (vascular endothelial growth factor A): EXP from CTD PMID:16757304
- CD163 (CD163 molecule): IEP PMID:24597777; IEP PMID:26339412
- RPS6 (ribosomal protein S6): ISO PMID:501300
- PMM2 (phosphomannomutase 2): IAGP from ClinVar PMID:10571956
- RPS9 (ribosomal protein S9): ISO PMID:501300
- WARS2 (tryptophanyl tRNA synthetase 2, mitochondrial): IAGP from ClinVar PMID:28492532
- CXCL8 (C-X-C motif chemokine ligand 8): disease progression, IEP PMID:30314728
- YARS1 (tyrosyl-tRNA synthetase 1): IAGP from ClinVar PMID:27633801
- ACADM (acyl-CoA dehydrogenase medium chain): EXP from CTD PMID:9090694
- HBB (hemoglobin subunit beta): IAGP from ClinVar PMID:1353069
- DLD (dihydrolipoamide dehydrogenase): IAGP from ClinVar PMID:11186938
- NBAS (NBAS subunit of NRZ tethering complex): IAGP from ClinVar PMID:25741868
- G6PC1 (glucose-6-phosphatase catalytic subunit 1): disease progression, IEP PMID:24583248
- ASS1 (argininosuccinate synthase 1): ISO PMID:11779202
- ASL (argininosuccinate lyase): ISO PMID:11779202
- ARG1 (arginase 1): ISO PMID:11779202
- DGUOK (deoxyguanosine kinase): IAGP from ClinVar PMID:25741868
- IL18 (interleukin 18): treatment, ISO PMID:23155311
- ATP7B (ATPase copper transporting beta): IAGP from ClinVar PMID:22484412
- OTC (ornithine transcarbamylase): ISO PMID:11779202
- ABCB4 (ATP binding cassette subfamily B member 4): IAGP from ClinVar PMID:20422496; IAGP from ClinVar PMID:25741868
- IL32 (interleukin 32): exacerbates, IEP PMID:24579465
- TRMU (tRNA mitochondrial 2-thiouridylase): IAGP from ClinVar
- ORM1 (orosomucoid 1): EXP from CTD PMID:18256743

Further genes annotated to more specific terms (132):
ABCC2, ABO, ADH1A, ADH1B, ALB, ANGPT2, ANP32A, APOC2, ATM, BRIP1, CASP12, CASP3, CASP8, CASP9, CAST, CCL2, CCL20, CCL3, CCL4, CCL5, CD14, CD74, CDAN1, COL1A2, CSF3,
CXCL10, EIF2AK3, EPOR, ERN1, F5, F7, FABP1, FAS, FASLG, FBP1, FBP2, FGA, FOXP3, FST, G6PD, GABRA1, GABRB1, GABRG2, GC, GFER, GFM1, GFM2, GLUD1, GLUL, GPNMB,
GPT, GRIA1, GSN, H4C1, HGF, HIF1A, HLA-DQB1, HLA-DRB1, HMGB1, HMOX1, HSPA8, IDH1, IFNL3, IFNL4, IL10, IL1RN, IL21, IL27, IL33R, IL6, INHBA, INS, INS-IGF2, INSR, KCNJ10,
KIT, KRT18, KRT8, LARS1, LDHA, LEP, LRP1, LTA, LTC4S, MAOA, MAOB, MAPK8, MDH1, MET, MGST2, MIR122, MIR146A, MIR221, MIR223, MPV17, MRPL44, MRPS22, MT-ATP8, NARS2, NOS1,
NOS2, NOS3, OPRM1, PANX1, POLG, POMC, PPP1R15A, PRKDC, PSMD11, PTAFR, PTGS1, PTGS2, QDPR, RIDA, RINT1, RIPK3, S100B, SCO1, SCYL1, SERPINC1, TFAM, TGFB1, THBD, TLR3, TLR4,
TNF, TNFRSF1A, TSPO, UCP2, UGT1A1, VARS2, XBP1
